# SREBP signaling pathway

Organism: Mus musculus
Source: miEAA, miRPathDB GO Biological process mature

microRNAs (4):
- mmu-miR-1839-5p
- mmu-miR-196a-5p
- mmu-miR-196b-5p
- mmu-miR-331-5p
